molecular function (GO:0003674) (part 2 of 2)
Homo sapiens, miEAA, GO Annotations indirect mature

microRNAs, continued:
hsa-miR-151a-3p, hsa-miR-6848-3p, hsa-miR-4433a-3p, hsa-miR-6887-3p, hsa-miR-5581-3p, hsa-miR-6080, hsa-miR-27a-3p, hsa-miR-532-5p, hsa-miR-4529-3p, hsa-miR-6877-5p, hsa-miR-17-3p, hsa-miR-4521, hsa-miR-3975, hsa-miR-596, hsa-miR-6730-3p, hsa-miR-4755-3p, hsa-miR-2053, hsa-miR-4477a, hsa-miR-6724-5p, hsa-miR-3613-5p, hsa-miR-4691-3p, hsa-miR-335-5p, hsa-miR-7-2-3p, hsa-miR-4770, hsa-miR-485-5p,
hsa-miR-379-3p, hsa-miR-6752-3p, hsa-miR-7156-3p, hsa-miR-5006-5p, hsa-miR-4535, hsa-miR-383-3p, hsa-miR-4486, hsa-miR-1268a, hsa-miR-6787-3p, hsa-miR-519e-5p, hsa-miR-136-5p, hsa-miR-142-5p, hsa-miR-548aq-5p, hsa-miR-3671, hsa-miR-1343-5p, hsa-miR-10b-3p, hsa-miR-7515, hsa-miR-1468-5p, hsa-miR-204-5p, hsa-miR-4645-3p, hsa-miR-1909-3p, hsa-miR-1910-5p, hsa-miR-4748, hsa-miR-4443, hsa-miR-4538,
hsa-miR-181a-5p, hsa-miR-627-3p, hsa-miR-6833-3p, hsa-miR-496, hsa-miR-3159, hsa-miR-620, hsa-miR-656-3p, hsa-miR-33b-3p, hsa-miR-503-5p, hsa-miR-1197, hsa-miR-6856-5p, hsa-miR-4717-3p, hsa-miR-146a-3p, hsa-miR-3164, hsa-miR-4707-5p, hsa-miR-6802-5p, hsa-miR-3190-5p, hsa-miR-3663-5p, hsa-miR-6887-5p, hsa-miR-6850-5p, hsa-miR-3168, hsa-miR-4460, hsa-miR-6736-5p, hsa-miR-342-5p, hsa-miR-505-3p,
hsa-miR-1184, hsa-miR-636, hsa-miR-6742-3p, hsa-miR-4723-5p, hsa-miR-548e-5p, hsa-miR-4453, hsa-miR-504-3p, hsa-miR-143-3p, hsa-miR-520c-3p, hsa-miR-1268b, hsa-miR-4732-5p, hsa-miR-4633-3p, hsa-miR-3122, hsa-miR-3912-5p, hsa-miR-1298-3p, hsa-miR-3156-5p, hsa-miR-3141, hsa-miR-4257, hsa-miR-660-5p, hsa-miR-103b, hsa-miR-7703, hsa-miR-34c-5p, hsa-miR-4421, hsa-miR-376c-3p, hsa-miR-429,
hsa-miR-3529-3p, hsa-miR-4762-5p, hsa-miR-550b-2-5p, hsa-miR-27a-5p, hsa-miR-633, hsa-miR-9-5p, hsa-miR-1909-5p, hsa-miR-548h-3p, hsa-miR-5093, hsa-miR-6765-5p, hsa-miR-888-3p, hsa-miR-26a-1-3p, hsa-miR-3649, hsa-miR-659-5p, hsa-miR-4767, hsa-miR-6743-5p, hsa-miR-3153, hsa-miR-132-3p, hsa-miR-490-3p, hsa-miR-3665, hsa-miR-4517, hsa-miR-3688-5p, hsa-miR-6834-5p, hsa-miR-6741-3p, hsa-miR-28-5p,
hsa-miR-4700-3p, hsa-miR-1273h-5p, hsa-miR-6072, hsa-miR-5707, hsa-miR-7151-5p, hsa-miR-210-3p, hsa-miR-6844, hsa-miR-374a-3p, hsa-miR-525-3p, hsa-miR-374c-5p, hsa-miR-7154-3p, hsa-miR-145-5p, hsa-miR-138-1-3p, hsa-miR-30c-2-3p, hsa-miR-23c, hsa-miR-22-5p, hsa-miR-6735-5p, hsa-miR-3185, hsa-miR-520f-3p, hsa-miR-3197, hsa-miR-3913-5p, hsa-miR-607, hsa-miR-3689a-3p, hsa-let-7a-3p, hsa-miR-595,
hsa-miR-574-5p, hsa-miR-3611, hsa-miR-652-3p, hsa-miR-6843-3p, hsa-miR-4505, hsa-miR-6782-3p, hsa-miR-548d-3p, hsa-miR-887-5p, hsa-miR-6742-5p, hsa-miR-6511a-5p, hsa-miR-519c-5p, hsa-miR-302f, hsa-miR-944, hsa-miR-3937, hsa-miR-6812-3p, hsa-miR-3165, hsa-miR-103a-2-5p, hsa-miR-5583-5p, hsa-miR-7108-5p, hsa-miR-3622a-5p, hsa-miR-4659b-5p, hsa-miR-524-3p, hsa-miR-139-5p, hsa-miR-4667-3p, hsa-miR-5590-3p,
hsa-miR-3128, hsa-miR-6892-3p, hsa-miR-4491, hsa-miR-455-5p, hsa-miR-190a-3p, hsa-miR-3127-3p, hsa-miR-6858-5p, hsa-miR-5582-5p, hsa-miR-4672, hsa-miR-592, hsa-miR-4255, hsa-miR-541-3p, hsa-miR-548ap-3p, hsa-miR-6500-3p, hsa-miR-766-5p, hsa-miR-561-5p, hsa-miR-548y, hsa-miR-4786-3p, hsa-miR-6740-3p, hsa-miR-4429, hsa-miR-4494, hsa-miR-935, hsa-miR-7704, hsa-miR-4686, hsa-miR-361-3p,
hsa-miR-500a-5p, hsa-miR-1199-5p, hsa-miR-7159-3p, hsa-miR-3670, hsa-miR-6510-5p, hsa-miR-7854-3p, hsa-miR-6891-5p, hsa-miR-4509, hsa-miR-224-5p, hsa-miR-3976, hsa-miR-891a-3p, hsa-miR-4433b-3p, hsa-miR-5008-3p, hsa-miR-4269, hsa-miR-181d-5p, hsa-miR-552-5p, hsa-miR-4450, hsa-miR-3174, hsa-miR-1233-3p, hsa-miR-6776-5p, hsa-miR-1290, hsa-miR-5087, hsa-miR-4653-5p, hsa-miR-4714-3p, hsa-miR-6878-5p,
hsa-miR-7161-5p, hsa-miR-4310, hsa-miR-548d-5p, hsa-miR-7973, hsa-miR-5571-3p, hsa-miR-1226-5p, hsa-miR-494-3p, hsa-miR-6795-3p, hsa-miR-1207-5p, hsa-miR-1260b, hsa-miR-1250-5p, hsa-miR-340-5p, hsa-miR-6875-5p, hsa-miR-6827-3p, hsa-miR-542-5p, hsa-miR-548av-5p, hsa-miR-2054, hsa-miR-4665-3p, hsa-miR-103a-3p, hsa-miR-4474-5p, hsa-miR-502-5p, hsa-miR-372-3p, hsa-miR-122b-5p, hsa-miR-6879-5p, hsa-miR-4663,
hsa-miR-618, hsa-miR-6086, hsa-miR-212-3p, hsa-miR-4666a-3p, hsa-miR-1914-3p, hsa-miR-7151-3p, hsa-miR-4520-2-3p, hsa-miR-4327, hsa-miR-6838-5p, hsa-miR-5187-3p, hsa-miR-329-3p, hsa-miR-26a-2-3p, hsa-miR-5001-3p, hsa-miR-3916, hsa-miR-4697-5p, hsa-miR-3158-5p, hsa-miR-519a-5p, hsa-miR-6815-5p, hsa-miR-3191-5p, hsa-miR-190b-5p, hsa-miR-6857-3p, hsa-miR-4780, hsa-miR-4651, hsa-miR-6741-5p, hsa-miR-6499-3p,
hsa-miR-6165, hsa-miR-7161-3p, hsa-miR-7851-3p, hsa-miR-873-5p, hsa-miR-645, hsa-miR-8073, hsa-miR-769-3p, hsa-miR-2116-3p, hsa-miR-1291, hsa-miR-571, hsa-miR-588, hsa-miR-548az-5p, hsa-miR-6731-5p, hsa-miR-875-5p, hsa-miR-3927-3p, hsa-miR-99b-5p, hsa-miR-186-5p, hsa-miR-4319, hsa-miR-520h, hsa-miR-302b-3p, hsa-miR-221-5p, hsa-miR-1246, hsa-miR-382-5p, hsa-miR-6754-5p, hsa-miR-4727-5p,
hsa-miR-660-3p, hsa-miR-1264, hsa-miR-6840-5p, hsa-miR-548b-5p, hsa-miR-1250-3p, hsa-miR-1252-5p, hsa-miR-4721, hsa-miR-505-5p, hsa-miR-1307-3p, hsa-miR-7977, hsa-miR-6833-5p, hsa-miR-5002-5p, hsa-miR-548au-3p, hsa-miR-3192-3p, hsa-miR-5687, hsa-miR-92b-3p, hsa-miR-3167, hsa-miR-506-5p, hsa-miR-106a-5p, hsa-miR-3155a, hsa-miR-8055, hsa-miR-8084, hsa-miR-335-3p, hsa-miR-1915-5p, hsa-miR-4701-5p,
hsa-miR-6877-3p, hsa-miR-7856-5p, hsa-miR-6888-3p, hsa-miR-4534, hsa-miR-4711-3p, hsa-miR-5689, hsa-miR-764, hsa-miR-608, hsa-miR-134-5p, hsa-miR-23b-5p, hsa-miR-4768-3p, hsa-miR-3130-5p, hsa-miR-548am-3p, hsa-miR-466, hsa-miR-548aq-3p, hsa-miR-3125, hsa-miR-1275, hsa-miR-4685-5p, hsa-miR-1911-3p, hsa-miR-4465, hsa-miR-2110, hsa-miR-581, hsa-miR-597-5p, hsa-miR-6864-3p, hsa-miR-5695,
hsa-miR-5590-5p, hsa-miR-3977, hsa-miR-18b-5p, hsa-miR-3622b-5p, hsa-miR-381-5p, hsa-miR-3156-3p, hsa-miR-4731-5p, hsa-miR-4275, hsa-miR-6127, hsa-miR-6132, hsa-miR-6129, hsa-miR-338-3p, hsa-miR-6810-3p, hsa-miR-4463, hsa-miR-1180-3p, hsa-miR-151a-5p, hsa-miR-3940-5p, hsa-miR-4650-3p, hsa-miR-5196-3p, hsa-miR-522-3p, hsa-miR-32-5p, hsa-miR-3145-3p, hsa-miR-3120-3p, hsa-miR-4666b, hsa-miR-375-3p,
hsa-miR-4642, hsa-miR-6837-5p, hsa-miR-2467-5p, hsa-miR-5586-5p, hsa-miR-1304-5p, hsa-miR-3180-5p, hsa-miR-3184-3p, hsa-miR-3130-3p, hsa-miR-548b-3p, hsa-miR-2115-5p, hsa-miR-4740-5p, hsa-miR-7157-3p, hsa-miR-372-5p, hsa-miR-152-5p, hsa-miR-6849-5p, hsa-miR-129-2-3p, hsa-miR-1269b, hsa-miR-8056, hsa-miR-6876-5p, hsa-miR-3186-5p, hsa-miR-545-5p, hsa-miR-6871-5p, hsa-miR-655-5p, hsa-miR-376a-5p, hsa-miR-1206,
hsa-miR-30c-5p, hsa-miR-3974, hsa-miR-1296-5p, hsa-miR-5690, hsa-miR-499a-5p, hsa-miR-6794-3p, hsa-miR-432-5p, hsa-miR-520d-5p, hsa-miR-211-5p, hsa-miR-4504, hsa-miR-199a-5p, hsa-miR-6805-3p, hsa-miR-365a-5p, hsa-miR-4692, hsa-miR-4787-5p, hsa-miR-500b-3p, hsa-miR-3137, hsa-miR-885-5p, hsa-miR-205-5p, hsa-miR-93-3p, hsa-miR-4295, hsa-miR-499b-5p, hsa-miR-4801, hsa-miR-6783-3p, hsa-miR-4772-3p,
hsa-miR-1281, hsa-miR-548az-3p, hsa-miR-3679-3p, hsa-miR-6729-5p, hsa-miR-888-5p, hsa-miR-7111-3p, hsa-miR-5688, hsa-miR-4498, hsa-miR-371b-3p, hsa-miR-4525, hsa-miR-29a-3p, hsa-miR-4724-5p, hsa-miR-6733-5p, hsa-miR-302a-3p, hsa-miR-7-5p, hsa-miR-4804-3p, hsa-miR-6813-3p, hsa-miR-5583-3p, hsa-miR-4797-3p, hsa-miR-6812-5p, hsa-miR-4743-3p, hsa-miR-6821-5p, hsa-miR-1298-5p, hsa-miR-3120-5p, hsa-miR-539-5p,
hsa-miR-6892-5p, hsa-miR-4683, hsa-miR-493-3p, hsa-miR-377-3p, hsa-miR-297, hsa-miR-550a-5p, hsa-miR-6845-3p, hsa-miR-1914-5p, hsa-miR-4325, hsa-miR-6511b-5p, hsa-miR-379-5p, hsa-miR-6807-3p, hsa-miR-558, hsa-miR-3646, hsa-miR-6867-5p, hsa-miR-139-3p, hsa-miR-3074-5p, hsa-miR-3149, hsa-miR-654-5p, hsa-miR-5194, hsa-miR-4694-5p, hsa-miR-4699-3p, hsa-miR-664b-5p, hsa-miR-6747-5p, hsa-miR-7855-5p,
hsa-miR-8077, hsa-miR-518f-5p, hsa-miR-203b-5p, hsa-miR-448, hsa-miR-556-3p, hsa-miR-483-3p, hsa-miR-548an, hsa-miR-1255b-5p, hsa-miR-4252, hsa-miR-4511, hsa-miR-4271, hsa-miR-5587-5p, hsa-miR-6871-3p, hsa-miR-4742-3p, hsa-miR-889-3p, hsa-miR-8068, hsa-miR-3117-5p, hsa-miR-492, hsa-miR-4799-3p, hsa-miR-15b-5p, hsa-miR-320c, hsa-miR-484, hsa-miR-4449, hsa-miR-1237-5p, hsa-miR-3936,
hsa-miR-500a-3p, hsa-miR-4763-3p, hsa-miR-26a-5p, hsa-miR-6737-5p, hsa-miR-4518, hsa-miR-6512-5p, hsa-miR-605-5p, hsa-miR-4773, hsa-miR-1253, hsa-miR-148b-3p, hsa-miR-185-3p, hsa-miR-6846-5p, hsa-miR-29b-3p, hsa-miR-4638-5p, hsa-miR-183-5p, hsa-miR-6506-5p, hsa-miR-3650, hsa-miR-24-2-5p, hsa-let-7c-3p, hsa-miR-6882-5p, hsa-miR-219a-2-3p, hsa-miR-576-3p, hsa-miR-1587, hsa-miR-125a-5p, hsa-miR-1180-5p,
hsa-miR-215-5p, hsa-miR-6823-3p, hsa-miR-338-5p, hsa-miR-6777-5p, hsa-miR-520d-3p, hsa-miR-6890-3p, hsa-miR-337-3p, hsa-miR-211-3p, hsa-miR-376c-5p, hsa-miR-4789-3p, hsa-miR-4436b-3p, hsa-miR-1178-3p, hsa-miR-593-3p, hsa-miR-194-3p, hsa-miR-5580-3p, hsa-miR-656-5p, hsa-miR-654-3p, hsa-miR-4761-5p, hsa-miR-196a-3p, hsa-miR-5581-5p, hsa-miR-302c-3p, hsa-miR-7158-5p, hsa-miR-3189-5p, hsa-miR-1470, hsa-miR-4305,
hsa-miR-550a-3p, hsa-miR-646, hsa-miR-4677-5p, hsa-miR-4802-5p, hsa-miR-4706, hsa-miR-548ai, hsa-miR-643, hsa-miR-4639-5p, hsa-miR-324-3p, hsa-miR-6797-5p, hsa-miR-3920, hsa-miR-4690-3p, hsa-miR-4778-5p, hsa-miR-378g, hsa-miR-1297, hsa-miR-610, hsa-miR-6777-3p, hsa-miR-759, hsa-miR-4433a-5p, hsa-miR-4696, hsa-miR-5006-3p, hsa-miR-1272, hsa-miR-4483, hsa-miR-770-5p, hsa-miR-300,
hsa-miR-6805-5p, hsa-miR-6131, hsa-miR-6744-3p, hsa-miR-500b-5p, hsa-miR-6754-3p, hsa-miR-125b-5p, hsa-miR-6079, hsa-miR-3924, hsa-miR-5196-5p, hsa-miR-5693, hsa-miR-4639-3p, hsa-miR-767-3p, hsa-miR-4302, hsa-miR-6856-3p, hsa-miR-6874-3p, hsa-miR-3691-3p, hsa-miR-6504-3p, hsa-miR-1537-5p, hsa-miR-5004-5p, hsa-miR-570-5p, hsa-let-7f-5p, hsa-miR-140-5p, hsa-miR-29b-2-5p, hsa-miR-4641, hsa-miR-31-5p,
hsa-miR-5708, hsa-miR-1303, hsa-miR-4712-3p, hsa-miR-6501-5p, hsa-miR-758-5p, hsa-miR-4716-5p, hsa-miR-5680, hsa-miR-6866-5p, hsa-miR-3182, hsa-miR-129-1-3p, hsa-miR-411-3p, hsa-miR-2277-3p, hsa-miR-4753-5p, hsa-miR-6855-5p, hsa-miR-2681-5p, hsa-miR-515-5p, hsa-miR-6074, hsa-miR-4446-3p, hsa-miR-6761-5p, hsa-miR-6085, hsa-miR-1908-5p, hsa-miR-369-3p, hsa-miR-3677-5p, hsa-miR-6729-3p, hsa-miR-6889-5p,
hsa-miR-4330, hsa-miR-6771-3p, hsa-miR-188-3p, hsa-miR-5088-5p, hsa-miR-8081, hsa-miR-4468, hsa-miR-4699-5p, hsa-miR-1288-5p, hsa-miR-548ae-5p, hsa-miR-924, hsa-miR-4720-5p, hsa-miR-760, hsa-miR-4522, hsa-miR-569, hsa-miR-6125, hsa-miR-4713-5p, hsa-miR-676-5p, hsa-miR-1193, hsa-miR-323a-3p, hsa-miR-6869-3p, hsa-miR-6866-3p, hsa-miR-5703, hsa-miR-100-3p, hsa-miR-6516-3p, hsa-miR-4753-3p,
hsa-miR-106b-5p, hsa-miR-548a-5p, hsa-miR-5195-3p, hsa-miR-3140-3p, hsa-miR-4760-5p, hsa-miR-511-5p, hsa-miR-589-3p, hsa-miR-101-3p, hsa-miR-3160-3p, hsa-miR-4710, hsa-miR-1976, hsa-miR-3150b-3p, hsa-miR-193b-5p, hsa-miR-1913, hsa-miR-31-3p, hsa-miR-6879-3p, hsa-miR-3657, hsa-miR-580-5p, hsa-miR-181b-3p, hsa-miR-4738-3p, hsa-miR-6089, hsa-miR-10a-5p, hsa-miR-4434, hsa-miR-25-3p, hsa-miR-130b-5p,
hsa-miR-4754, hsa-miR-155-3p, hsa-miR-3934-3p, hsa-miR-502-3p, hsa-miR-4755-5p, hsa-miR-410-3p, hsa-miR-6855-3p, hsa-miR-3667-5p, hsa-miR-6891-3p, hsa-miR-205-3p, hsa-miR-6775-5p, hsa-miR-6762-3p, hsa-miR-4428, hsa-miR-940, hsa-miR-3614-3p, hsa-miR-361-5p, hsa-miR-6776-3p, hsa-miR-4514, hsa-miR-224-3p, hsa-miR-7152-5p, hsa-miR-875-3p, hsa-miR-146a-5p, hsa-miR-6778-5p, hsa-miR-3942-5p, hsa-miR-8083,
hsa-miR-376a-3p, hsa-miR-5589-5p, hsa-miR-8074, hsa-miR-487a-3p, hsa-miR-450a-1-3p, hsa-miR-647, hsa-miR-6773-5p, hsa-miR-4729, hsa-miR-6821-3p, hsa-miR-6785-5p, hsa-miR-4439, hsa-miR-5011-3p, hsa-miR-320d, hsa-miR-582-5p, hsa-miR-4523, hsa-miR-219a-1-3p, hsa-miR-6126, hsa-miR-767-5p, hsa-miR-6780b-3p, hsa-miR-302e, hsa-miR-548m, hsa-miR-135b-3p, hsa-miR-6748-5p, hsa-miR-548a-3p, hsa-miR-1270,
hsa-miR-3689c, hsa-miR-6800-5p, hsa-miR-6787-5p, hsa-miR-6835-3p, hsa-miR-1245b-3p, hsa-miR-331-3p, hsa-miR-4533, hsa-miR-6828-3p, hsa-miR-6799-5p, hsa-miR-378f, hsa-miR-6734-5p, hsa-miR-10b-5p, hsa-miR-7113-3p, hsa-miR-214-3p, hsa-miR-4722-5p, hsa-miR-33a-5p, hsa-miR-378h, hsa-miR-216b-3p, hsa-miR-523-3p, hsa-miR-6874-5p, hsa-miR-1306-3p, hsa-miR-6739-5p, hsa-miR-3682-3p, hsa-miR-1256, hsa-miR-296-3p,
hsa-miR-6817-5p, hsa-miR-6715a-3p, hsa-miR-4289, hsa-miR-8087, hsa-miR-3675-5p, hsa-miR-4784, hsa-miR-4316, hsa-miR-6500-5p, hsa-miR-6083, hsa-miR-6515-3p, hsa-miR-3180, hsa-miR-3675-3p, hsa-miR-3978, hsa-miR-891b, hsa-miR-4673, hsa-miR-99a-5p, hsa-miR-4740-3p, hsa-miR-320b, hsa-miR-6834-3p, hsa-miR-4717-5p, hsa-miR-374b-3p, hsa-miR-378d, hsa-miR-4297, hsa-miR-5197-5p, hsa-miR-6808-5p,
hsa-miR-889-5p, hsa-miR-4512, hsa-miR-367-3p, hsa-miR-544b, hsa-miR-5007-3p, hsa-miR-548j-3p, hsa-miR-5697, hsa-miR-1225-5p, hsa-miR-4524b-5p, hsa-miR-509-5p, hsa-miR-2861, hsa-miR-6886-5p, hsa-miR-4771, hsa-miR-668-3p, hsa-miR-877-3p, hsa-miR-642a-3p, hsa-miR-3183, hsa-miR-4646-5p, hsa-miR-1245b-5p, hsa-miR-548au-5p, hsa-miR-6790-3p, hsa-miR-4737, hsa-miR-3136-5p, hsa-miR-4675, hsa-miR-548x-5p,
hsa-miR-3173-3p, hsa-miR-345-5p, hsa-miR-3617-5p, hsa-miR-106b-3p, hsa-miR-18a-5p, hsa-miR-762, hsa-miR-3908, hsa-miR-675-5p, hsa-miR-3620-5p, hsa-miR-4529-5p, hsa-miR-1185-5p, hsa-miR-6760-3p, hsa-miR-301b-3p, hsa-miR-3605-5p, hsa-miR-196b-5p, hsa-miR-4448, hsa-miR-6854-5p, hsa-miR-3921, hsa-miR-107, hsa-miR-4728-5p, hsa-miR-668-5p, hsa-miR-4425, hsa-miR-6133, hsa-miR-664b-3p, hsa-miR-186-3p,
hsa-miR-1267, hsa-miR-579-3p, hsa-miR-4662a-5p, hsa-miR-586, hsa-miR-513c-3p, hsa-miR-145-3p, hsa-miR-4769-3p, hsa-miR-6798-3p, hsa-miR-6842-5p, hsa-miR-6864-5p, hsa-miR-6770-5p, hsa-miR-4781-5p, hsa-miR-200c-5p, hsa-miR-411-5p, hsa-miR-4480, hsa-miR-4646-3p, hsa-miR-5000-3p, hsa-miR-216b-5p, hsa-miR-873-3p, hsa-miR-548f-3p, hsa-miR-514a-3p, hsa-miR-6071, hsa-miR-5700, hsa-let-7d-5p, hsa-miR-3612,
hsa-miR-6830-3p, hsa-miR-6847-5p, hsa-miR-653-3p, hsa-miR-4756-3p, hsa-miR-3691-5p, hsa-miR-6841-3p, hsa-miR-4482-3p, hsa-miR-635, hsa-miR-5011-5p, hsa-miR-4750-3p, hsa-miR-4632-3p, hsa-miR-6749-5p, hsa-miR-4510, hsa-miR-4527, hsa-miR-137-3p, hsa-miR-215-3p, hsa-miR-3614-5p, hsa-miR-1284, hsa-miR-6726-5p, hsa-miR-1245a, hsa-miR-4749-3p, hsa-miR-4725-5p, hsa-miR-519d-3p, hsa-miR-204-3p, hsa-miR-3915,
hsa-miR-7113-5p, hsa-miR-548i, hsa-miR-7154-5p, hsa-miR-3195, hsa-miR-548ah-5p, hsa-miR-367-5p, hsa-miR-1200, hsa-miR-378c, hsa-miR-92a-2-5p, hsa-miR-208b-3p, hsa-miR-1271-3p, hsa-miR-624-5p, hsa-miR-4676-5p, hsa-miR-449c-5p, hsa-miR-4432, hsa-miR-185-5p, hsa-miR-4723-3p, hsa-miR-1255a, hsa-miR-504-5p, hsa-miR-6873-5p, hsa-miR-548q, hsa-miR-4485-5p, hsa-miR-4303, hsa-miR-4479, hsa-miR-4632-5p,
hsa-miR-133b, hsa-miR-5010-5p, hsa-miR-622, hsa-miR-8085, hsa-miR-6508-3p, hsa-miR-182-5p, hsa-miR-4648, hsa-miR-421, hsa-miR-20b-3p, hsa-miR-19b-3p, hsa-miR-599, hsa-miR-17-5p, hsa-miR-6513-5p, hsa-miR-4671-3p, hsa-miR-518d-5p, hsa-miR-548as-3p, hsa-miR-4281, hsa-miR-7160-3p, hsa-miR-4786-5p, hsa-miR-4488, hsa-miR-380-3p, hsa-miR-506-3p, hsa-miR-658, hsa-miR-6720-3p, hsa-miR-195-3p,
hsa-miR-6803-5p, hsa-miR-6717-5p, hsa-miR-675-3p, hsa-miR-6510-3p, hsa-miR-3714, hsa-miR-5591-5p, hsa-miR-572, hsa-miR-4688, hsa-miR-5192, hsa-miR-7106-3p, hsa-miR-151b, hsa-miR-8059, hsa-miR-8053, hsa-miR-4503, hsa-miR-4652-3p, hsa-miR-7106-5p, hsa-miR-8064, hsa-miR-6503-3p, hsa-miR-612, hsa-miR-5699-3p, hsa-miR-7114-3p, hsa-miR-1251-3p, hsa-miR-548ao-5p, hsa-miR-371a-5p, hsa-miR-3619-3p,
hsa-miR-877-5p, hsa-miR-365a-3p, hsa-miR-2467-3p, hsa-miR-4708-5p, hsa-miR-214-5p, hsa-miR-890, hsa-miR-6782-5p, hsa-miR-938, hsa-miR-3199, hsa-miR-4796-5p, hsa-miR-548ak, hsa-miR-6830-5p, hsa-miR-5187-5p, hsa-miR-4731-3p, hsa-miR-6816-5p, hsa-miR-3622b-3p, hsa-miR-4530, hsa-miR-4738-5p, hsa-miR-657, hsa-miR-4691-5p, hsa-miR-4697-3p, hsa-miR-222-3p, hsa-miR-4776-5p, hsa-miR-4743-5p, hsa-miR-6861-3p,
hsa-let-7c-5p, hsa-let-7b-3p, hsa-miR-4324, hsa-miR-6859-5p, hsa-miR-6799-3p, hsa-miR-6757-5p, hsa-miR-591, hsa-miR-6820-3p, hsa-miR-5003-3p, hsa-miR-6826-3p, hsa-miR-193a-3p, hsa-miR-3157-3p, hsa-miR-199b-3p, hsa-miR-4263, hsa-miR-4680-3p, hsa-miR-4436b-5p, hsa-miR-3909, hsa-miR-744-5p, hsa-miR-218-5p, hsa-miR-6851-5p, hsa-miR-4695-5p, hsa-miR-6831-5p, hsa-miR-3171, hsa-miR-3176, hsa-miR-96-5p,
hsa-miR-3663-3p, hsa-miR-2114-3p, hsa-miR-548ar-5p, hsa-miR-4659a-5p, hsa-miR-4668-5p, hsa-miR-6764-5p, hsa-miR-483-5p, hsa-miR-34b-5p, hsa-miR-640, hsa-miR-3529-5p, hsa-miR-6503-5p, hsa-miR-6868-3p, hsa-miR-4781-3p, hsa-miR-491-5p, hsa-miR-141-3p, hsa-miR-6804-3p, hsa-miR-516a-5p, hsa-miR-33a-3p, hsa-miR-6722-3p, hsa-miR-4254, hsa-miR-8061, hsa-miR-548h-5p, hsa-miR-6893-5p, hsa-miR-6829-3p, hsa-miR-3157-5p,
hsa-miR-3180-3p, hsa-miR-6745, hsa-miR-4274, hsa-miR-629-5p, hsa-miR-3177-5p, hsa-miR-508-5p, hsa-miR-7974, hsa-miR-4501, hsa-miR-4277, hsa-miR-376b-3p, hsa-miR-4524b-3p, hsa-miR-197-3p, hsa-miR-8485, hsa-miR-6718-5p, hsa-miR-7162-5p, hsa-miR-4640-5p, hsa-miR-3944-5p, hsa-miR-3201, hsa-miR-520e-3p, hsa-miR-6753-3p, hsa-miR-378e, hsa-miR-5691, hsa-miR-3619-5p, hsa-miR-4447, hsa-miR-210-5p,
hsa-miR-5681a, hsa-miR-4473, hsa-miR-3914, hsa-miR-302d-5p, hsa-miR-2278, hsa-miR-4694-3p, hsa-miR-6795-5p, hsa-miR-4794, hsa-miR-5571-5p, hsa-miR-455-3p, hsa-miR-4698, hsa-miR-582-3p, hsa-miR-5089-3p, hsa-miR-542-3p, hsa-miR-4528, hsa-miR-3672, hsa-miR-4764-3p, hsa-miR-5684, hsa-miR-874-3p, hsa-miR-7844-5p, hsa-miR-6840-3p, hsa-miR-4644, hsa-miR-4454, hsa-miR-6884-3p, hsa-miR-5694,
hsa-miR-3179, hsa-miR-3124-3p, hsa-miR-128-3p, hsa-miR-1292-3p, hsa-miR-6505-3p, hsa-miR-1271-5p, hsa-miR-3123, hsa-miR-7109-3p, hsa-miR-499a-3p, hsa-miR-195-5p, hsa-miR-24-3p, hsa-miR-486-3p, hsa-miR-301b-5p, hsa-miR-124-3p, hsa-miR-302c-5p, hsa-miR-20b-5p, hsa-miR-433-3p, hsa-miR-6730-5p, hsa-miR-1178-5p, hsa-miR-374c-3p, hsa-miR-616-5p, hsa-miR-6839-5p, hsa-miR-6775-3p, hsa-miR-631, hsa-miR-650,
hsa-miR-4726-5p
